Organism: Rattus norvegicus
Source: Gene Ontology annotations
Aspect: biological process
Evidence codes: IEA electronic annotation

Genes annotated directly (3):
- Rhot1 (ras homolog family member T1): involved in, IEA
- Rhot2 (ras homolog family member T2): involved in, IEA
- Rnf135 (ring finger protein 135): involved in, IEA

Further genes annotated to more specific terms (29):
- Actr10 (actin related protein 10)
- Agbl4 (AGBL carboxypeptidase 4)
- Agtpbp1 (ATP/GTP binding carboxypeptidase 1)
- Armc10 (armadillo repeat containing 10)
- Armcx1 (armadillo repeat containing, X-linked 1)
- Armcx2 (armadillo repeat containing, X-linked 2)
- Armcx3 (armadillo repeat containing, X-linked 3)
- Armcx6 (armadillo repeat containing, X-linked 6)
- Hdac6 (histone deacetylase 6)
- Hif1a (hypoxia inducible factor 1 subunit alpha)
- Hsbp1 (heat shock factor binding protein 1)
- Kif1b (kinesin family member 1B)
- Kif5a (kinesin family member 5A)
- Kif5b (kinesin family member 5B)
- Kifbp (kinesin family binding protein)
- Kifc2 (kinesin family member C2)
- Map1b (microtubule-associated protein 1B)
- Map6 (microtubule-associated protein 6)
- Mapt (microtubule-associated protein tau)
- Mgarp (mitochondria-localized glutamic acid-rich protein)
- Nefh (neurofilament heavy chain)
- Nefl (neurofilament light chain)
- Spast (spastin)
- Sybu (syntabulin)
- Trak1 (trafficking kinesin protein 1)
- Trak2 (trafficking kinesin protein 2)
- Ubb (ubiquitin B)
- Uchl1 (ubiquitin C-terminal hydrolase L1)
- Wasf1 (WASP family member 1)

GO term: establishment of mitochondrion localization, microtubule-mediated
The directed movement of the mitochondrion to a specific location, by a process involving microtubules.
Identifier: GO:0034643
Synonyms: establishment of mitochondrion localisation, microtubule-mediated; microtubule-mediated mitochondrion localization; mitochondrial localization, microtubule-mediated
Parent terms: is a microtubule-based movement; is a establishment of mitochondrion localization
Child terms with annotated genes: establishment of mitochondrion localization by microtubule attachment (2); mitochondrion transport along microtubule (32)
